GO term: glycine catabolic process
Species: Candida dubliniensis CD36
Database: Gene Ontology annotations
Description: The chemical reactions and pathways resulting in the breakdown of glycine.
Identifier: GO:0006546
Synonyms: glycine breakdown; glycine catabolism; glycine degradation
Parent terms: is a glycine metabolic process; is a amino acid catabolic process; is a proteinogenic amino acid catabolic process
Child terms with annotated genes: glycine decarboxylation via glycine cleavage system (1)
Aspect: biological process
Evidence codes: IEA electronic annotation

Genes annotated directly (2):
- GCV2 (glycine decarboxylase subunit P): acts upstream of or within, IEA
- GCV1 (glycine decarboxylase subunit T): acts upstream of or within, IEA

Further genes annotated to more specific terms (1):
GCV3
